Organism: Homo sapiens
Source: MSigDB 2026.2.Hs, GO biological process

Members (136):
- ACTC1 (actin alpha cardiac muscle 1)
- ACTN2 (actinin alpha 2)
- ACVR1 (activin A receptor type 1)
- ADPRHL1 (ADP-ribosylhydrolase like 1)
- AKAP13 (A-kinase anchoring protein 13)
- AKAP6 (A-kinase anchoring protein 6)
- ALPK2 (alpha kinase 2)
- ALPK3 (alpha kinase 3)
- ARRB2 (arrestin beta 2)
- ASB2 (ankyrin repeat and SOCS box containing 2)
- BMP10 (bone morphogenetic protein 10)
- BMP2 (bone morphogenetic protein 2)
- BMP4 (bone morphogenetic protein 4)
- BMP7 (bone morphogenetic protein 7)
- BMPR1A (bone morphogenetic protein receptor type 1A)
- CACYBP (calcyclin binding protein)
- CALR (calreticulin)
- CARMN (cardiac mesoderm enhancer-associated non-coding RNA)
- CAV3 (caveolin 3)
- CBY1 (chibby 1, beta catenin antagonist)
- CCNB1 (cyclin B1)
- CDC42 (cell division cycle 42)
- CDK1 (cyclin dependent kinase 1)
- CSRP3 (cysteine and glycine rich protein 3)
- CTDP1 (CTD phosphatase 1)
- CXADR (CXADR cell adhesion molecule)
- DHX36 (DEAH-box helicase 36)
- DKK1 (dickkopf Wnt signaling pathway inhibitor 1)
- DLL1 (delta like canonical Notch ligand 1)
- ECE2 (endothelin converting enzyme 2)
- EDN1 (endothelin 1)
- EDNRA (endothelin receptor type A)
- EFNB2 (ephrin B2)
- EGFR (epidermal growth factor receptor)
- FHL2 (four and a half LIM domains 2)
- FHOD3 (formin homology 2 domain containing 3)
- FOLR1 (folate receptor alpha)
- FOXP1 (forkhead box P1)
- FRS2 (fibroblast growth factor receptor substrate 2)
- FZD7 (frizzled class receptor 7)
- G6PD (glucose-6-phosphate dehydrogenase)
- GATA4 (GATA binding protein 4)
- GATA6 (GATA binding protein 6)
- GPER1 (G protein-coupled estrogen receptor 1)
- GREM1 (gremlin 1, DAN family BMP antagonist)
- GSK3A (glycogen synthase kinase 3 alpha)
- GSK3B (glycogen synthase kinase 3 beta)
- HAND2 (heart and neural crest derivatives expressed 2)
- HEY2 (hes related family bHLH transcription factor with YRPW motif 2)
- IGF1 (insulin like growth factor 1)
- INHBA (inhibin subunit beta A)
- IRX3 (iroquois homeobox 3)
- ISL1 (ISL LIM homeobox 1)
- JAG1 (jagged canonical Notch ligand 1)
- KAT2A (lysine acetyltransferase 2A)
- KDM6B (lysine demethylase 6B)
- LRRC10 (leucine rich repeat containing 10)
- MAML1 (mastermind like transcriptional coactivator 1)
- MEF2C (myocyte enhancer factor 2C)
- MEIS1 (Meis homeobox 1)
- MESP1 (mesoderm posterior bHLH transcription factor 1)
- MIR1-1 (microRNA 1-1)
- MIR133A1 (microRNA 133a-1)
- MIR145 (microRNA 145)
- MIR195 (microRNA 195)
- MIR199A1 (microRNA 199a-1)
- MIR199B (microRNA 199b)
- MIR19A (microRNA 19a)
- MIR19B1 (microRNA 19b-1)
- MIR200B (microRNA 200b)
- MIR204 (microRNA 204)
- MIR208A (microRNA 208a)
- MIR21 (microRNA 21)
- MIR222 (microRNA 222)
- MIR23A (microRNA 23a)
- MIR24-1 (microRNA 24-1)
- MIR499A (microRNA 499a)
- MIR590 (microRNA 590)
- MTOR (mechanistic target of rapamycin kinase)
- MYH11 (myosin heavy chain 11)
- MYH6 (myosin heavy chain 6)
- MYL2 (myosin light chain 2)
- MYLK3 (myosin light chain kinase 3)
- MYOCD (myocardin)
- NEB (nebulin)
- NEBL (nebulette)
- NKX2-5 (NK2 homeobox 5)
- NKX2-6 (NK2 homeobox 6)
- NOTCH1 (notch receptor 1)
- NPPA (natriuretic peptide A)
- NRAP (nebulin related anchoring protein)
- NRG1 (neuregulin 1)
- OBSL1 (obscurin like cytoskeletal adaptor 1)
- PAK1 (p21 (RAC1) activated kinase 1)
- PDCD4 (programmed cell death 4)
- PDGFRA (platelet derived growth factor receptor alpha)
- PDGFRB (platelet derived growth factor receptor beta)
- PDLIM5 (PDZ and LIM domain 5)
- PITX2 (paired like homeodomain 2)
- PLEC (plectin)
- POU5F1 (POU class 5 homeobox 1)
- PPARA (peroxisome proliferator activated receptor alpha)
- PRICKLE1 (prickle planar cell polarity protein 1)
- PROX1 (prospero homeobox 1)
- RBPJ (recombination signal binding protein for immunoglobulin kappa J region)
- REST (RE1 silencing transcription factor)
- RGS2 (regulator of G protein signaling 2)
- RGS4 (regulator of G protein signaling 4)
- SEMA3C (semaphorin 3C)
- SHOX2 (SHOX homeobox 2)
- SIK1 (salt inducible kinase 1)
- SIRT6 (sirtuin 6)
- SLC8A1 (solute carrier family 8 member A1)
- SMAD4 (SMAD family member 4)
- SORBS2 (sorbin and SH3 domain containing 2)
- SOX17 (SRY-box transcription factor 17)
- SOX18 (SRY-box transcription factor 18)
- SOX6 (SRY-box transcription factor 6)
- SPRY1 (sprouty RTK signaling antagonist 1)
- SRF (serum response factor)
- TBX18 (T-box transcription factor 18)
- TBX2 (T-box transcription factor 2)
- TBX3 (T-box transcription factor 3)
- TBX5 (T-box transcription factor 5)
- TBXT (T-box transcription factor T)
- TCAP (titin-cap)
- TGFB1 (transforming growth factor beta 1)
- TGFB2 (transforming growth factor beta 2)
- TGFBR3 (transforming growth factor beta receptor 3)
- TOMM70 (translocase of outer mitochondrial membrane 70)
- TTN (titin)
- VCAM1 (vascular cell adhesion molecule 1)
- VEGFA (vascular endothelial growth factor A)
- WNT3A (Wnt family member 3A)
- WT1 (WT1 transcription factor)
- YY1 (YY1 transcription factor)

Gene list: GOBP_CARDIOCYTE_DIFFERENTIATION
cardiocyte differentiation
Exact source: GO:0035051
